Set: Varicosity
Species: Homo sapiens
Database: Enrichr library DisGeNET
Set type: genes associated with a disease
Resource: https://www.disgenet.org

Genes (75):
- MMP3 (matrix metallopeptidase 3)
- NOTCH3 (notch receptor 3)
- SEMA3C (semaphorin 3C)
- SELE (selectin E)
- IRS1 (insulin receptor substrate 1)
- BLOC1S2 (biogenesis of lysosomal organelles complex 1 subunit 2)
- DLL4 (delta like canonical Notch ligand 4)
- OSBPL3 (oxysterol binding protein like 3)
- ADM (adrenomedullin)
- SYNM (synemin)
- CYP27C1 (cytochrome P450 family 27 subfamily C member 1)
- COL5A1 (collagen type V alpha 1 chain)
- PIEZO1 (piezo type mechanosensitive ion channel component 1 (Er blood group))
- PACSIN1 (protein kinase C and casein kinase substrate in neurons 1)
- NKAIN2 (sodium/potassium transporting ATPase interacting 2)
- DSP (desmoplakin)
- AGBL3 (AGBL carboxypeptidase 3)
- TNC (tenascin C)
- FIBP (FGF1 intracellular binding protein)
- G6PC3 (glucose-6-phosphatase catalytic subunit 3)
- COL5A2 (collagen type V alpha 2 chain)
- DPT (dermatopontin)
- HEY2 (hes related family bHLH transcription factor with YRPW motif 2)
- NPY (neuropeptide Y)
- CBLN4 (cerebellin 4 precursor)
- HCCS (holocytochrome c synthase)
- EBF1 (EBF transcription factor 1)
- CAMK4 (calcium/calmodulin dependent protein kinase IV)
- HTT (huntingtin)
- ELN (elastin)
- FOS (Fos proto-oncogene, AP-1 transcription factor subunit)
- MMP1 (matrix metallopeptidase 1)
- VEGFA (vascular endothelial growth factor A)
- FOXC2 (forkhead box C2)
- COL3A1 (collagen type III alpha 1 chain)
- HFE (homeostatic iron regulator)
- ITGB3 (integrin subunit beta 3)
- KDR (kinase insert domain receptor)
- POU2F1 (POU class 2 homeobox 1)
- JUN (Jun proto-oncogene, AP-1 transcription factor subunit)
- DES (desmin)
- RASA1 (RAS p21 protein activator 1)
- AKT1 (AKT serine/threonine kinase 1)
- JUNB (JunB proto-oncogene, AP-1 transcription factor subunit)
- LTA4H (leukotriene A4 hydrolase)
- JAG1 (jagged canonical Notch ligand 1)
- DCLK3 (doublecortin like kinase 3)
- ZBED3-AS1 (ZBED3 antisense RNA 1)
- TIMP3 (TIMP metallopeptidase inhibitor 3)
- SNCA (synuclein alpha)
- ICAM1 (intercellular adhesion molecule 1)
- MMP9 (matrix metallopeptidase 9)
- JUND (JunD proto-oncogene, AP-1 transcription factor subunit)
- HIF1A (hypoxia inducible factor 1 subunit alpha)
- TIMP1 (TIMP metallopeptidase inhibitor 1)
- SPP1 (secreted phosphoprotein 1)
- ESR1 (estrogen receptor 1)
- MGP (matrix Gla protein)
- COL1A1 (collagen type I alpha 1 chain)
- FLT1 (fms related receptor tyrosine kinase 1)
- CALR (calreticulin)
- GFAP (glial fibrillary acidic protein)
- CYP2D6 (cytochrome P450 family 2 subfamily D member 6 (gene/pseudogene))
- EGLN3 (egl-9 family hypoxia inducible factor 3)
- CCL2 (C-C motif chemokine ligand 2)
- ARHGAP24 (Rho GTPase activating protein 24)
- VHL (von Hippel-Lindau tumor suppressor)
- SCAPER (S-phase cyclin A associated protein in the ER)
- FOSB (FosB proto-oncogene, AP-1 transcription factor subunit)
- RN7SL263P (RNA, 7SL, cytoplasmic 263, pseudogene)
- EPAS1 (endothelial PAS domain protein 1)
- THBD (thrombomodulin)
- CHST3 (carbohydrate sulfotransferase 3)
- GPR176 (G protein-coupled receptor 176)
- MIR18A (microRNA 18a)
